SAMD12 (Homo sapiens): relations recorded in MSigDB transcription factor motif sets

SAMD12 has its expression controlled by BACH2; CREB1; MAFG; MYC; NF1; NFE2L1; POU1F1; TCF3; ZEB1; ZIC1.